# Somatostatin GABAergic neuron, Brain

Organism: Mus musculus
Source: CellMarker 2.0
Tissue: Brain
Condition: normal

Marker genes (3):
- Maf (MAF bZIP transcription factor): experiment (PMID 30886411)
- Sst (somatostatin): experiment (PMID 30886411)
- Lhx6 (LIM homeobox protein 6): experiment (PMID 30886411)

Papers: Scalable analysis of cell-type composition from single-cell transcriptomics using deep recurrent learning. Nature methods 2019 (PMID 30886411)
